# Bronchiolitis

Organism: Homo sapiens
Source: DisGeNET, all sources
Class: Disease or Syndrome

Score 0.1 to 0.3 (10):
- CXCL8 (C-X-C motif chemokine ligand 8)
- IL10 (interleukin 10)
- PLCG2 (phospholipase C gamma 2)
- PLEC (plectin)
- CCL5 (C-C motif chemokine ligand 5)
- TAP1 (transporter 1, ATP binding cassette subfamily B member)
- TAP2 (transporter 2, ATP binding cassette subfamily B member)
- TAPBP (TAP binding protein)
- SDCCAG8 (SHH signaling and ciliogenesis regulator SDCCAG8)
- SLC35C1 (solute carrier family 35 member C1)

Score below 0.1, mostly text-mined (108):
TLR4, IFNG, CD14, VDR, IL4, TLR1, TLR10, IL9, IL13, IL17A, NOS2, SFTPD, TLR2, TNF, HMGB1, IL5, IL18, JUN, CCL2, ISYNA1, TLR9, CPAP, COPD, IFNL3, SFTPA1,
ADRB2, AGER, CAMP, RUNX3, CD19, CD38, CLC, CCR5, COL5A1, CRP, CTLA4, CX3CR1, DHPS, FUT2, GC, NR3C1, GSTP1, GSTT1, ICAM1, IFI27, IFIT1, IFNA1, IFNA5, IFNA13, IL2,
IL3, IL4R, IL6, IL7, CXCR2, IL10RB, IL15, IRF3, LAIR1, LTA, MBL2, MUC5AC, NFKBIA, OCA2, SERPINE1, SERPINF2, PMCH, PRF1, PTGDR, PTGDS, NECTIN1, MOK, RNASE2, RNASE3, CCL3,
CCL4, CX3CL1, SLC2A1, PRDX2, TLR3, TNFRSF1A, SCGB1A1, PEA15, NR1I2, IL33R, PPIP5K1, ABCB6, ATP6AP2, BET1, TLR6, POSTN, SLC27A4, RAPGEF4, PTGDR2, KLRK1, HPGDS, TLR7, MAVS, SEMA4A, TSLP,
IL33, ORMDL3, IFNLR1, PGAM5, IFNL1, MIR27A, PLF, KLRC4-KLRK1

UMLS: C0006271
